Meckel's cartilage
Danio rerio, FishEnrichr library Phenotype GeneRIF Predicted zscore

Set type: genes predicted for the term from their co-expression with genes already linked to it

Genes (67):
dlx3b alcamb smarca4a cdon foxc1a gli2a notch3 yap1 ism1 rab11a tfap2a wnt5b fzd2 boc pard6gb col4a6 wls net1 pes1 mdka jam3b sae1 fgfr2 znf503 frem1b
dld vangl2 id1 serpinh1b arf1 fgfr1a cemip2 amotl2a col18a1a lamb1a foxc1b sec31a nog1 fgf3 fzd7a ybx1 ptch2 epha4a meis3 fbn3 ajuba smo gpc4 ephb4a ephb4b
pcdh18b ewsr1a cdh2 col4a5 akt2 ackr3b hapln1a krt8 cxcl12b isl2a igf2bp1 lfng creb3l2 nrarpa plod1a gli2b myh10
